# secondary lysosome

Organism: Homo sapiens
Source: miEAA, miRPathDB GO Cellular component mature

microRNAs (2):
hsa-miR-3978, hsa-miR-5579-5p
